Sp1 (Sp1 transcription factor)
Rattus norvegicus, ChIP-Atlas target genes

Method: ChIP-seq peaks within 1 kb of the transcription start site, averaged over public experiments; at most 1,000 genes are listed

Genes ranked by mean peak score (1000):
Fah, Ube2b, Sp4, Iffo2, Chaf1b, Plrg1, Mvk, Relch, Pign, Fzr1, Hey2, Dnaaf5, Ola1, Ppp4r4, Tpst2, Tsga10, Specc1l, Nmt2, Vcl, Capzb, Ccnt2, Usp28, Frmd6, Prex1, Itprid2,
Camsap1, Erlin2, Rap2b, Zfp511, Brcc3, Gpr137c, Clic4, Opn3, Riok2, Dnaaf10, Pno1, Tmem87b, Rrs1, Cfap20, Pdp1, Leprot, Ebag9, Snapc2, Skap2, Cenpu, Rce1, Kank2, Trappc2l, Galns, Wasl,
Ccsap, Gpr155, Ctnnbip1, Ap3d1, Nxt1, Tmem60, Phtf2, Mxd3, Prpsap2, Crocc, Nub1, Cep85, Irx2, Ostc, Prkra, Qtman, Slc35e1, Blvrb, Rnh1, Vamp3, Myo10, Twf1, Limk1, Cry2, Gm2a,
Phf1, Copg2, Sod2, Dipk2a, Klf16, Rab22a, Atad2, Ptpn4, Rad23b, Xpc, Lsm3, Wee1, Usp20, C3h9orf78, Pim3, Tle4, Tm2d2, Adam9, Nampt, Nabp1, Gins2, Sec63, Svbp, Aacs, Arsl,
Ap1s3, Cep55, Prkab2, Carm1, Dkc1, Senp8, Myo9a, Tmem169, Pecr, Gpr160, Inpp5k, Pcbp3, Ikzf5, Acadsb, Brpf1, Armc5, Dnai4, Hacl2, Yif1b, Pim1, Rbfa, Nup93, Atp7b, Alg11, Ric8a,
Bet1l, Kiaa0930, Cnnm2, Pkd1, Dynll1, Mmd, C1h19orf48, Pgrmc2, Hebp1, Angel1, Colgalt1, Med26, Abhd2, Tmem126b, Slc12a4, Mgst3, Tmem65, Adam10, Slc38a12, Taf9, Rad17, Nat9, Dact3, Ak6, Rimoc1,
Arfgap3, Get4, Fam53a, Wdr41, Rita1, Ddx54, Cggbp1, Mtch1, Nphp3, Kctd9, Cdca2, Lap3, Pole4, Pop7, Tbc1d14, Pip4k2b, Man1c1, Fbxl13, Armc10, Pja2, Bzw2, Ankmy2, Zbtb37, Fhip1b, Agl,
Ska1, Ahsa2, Rpl32, Atp9b, Ddb2, Clptm1, Mims2, Dck, Mapk8, Taf6, Cnpy4, Npc2, Isca2, Jrkl, Ccdc82, Snx8, Nfe2l2, Cib1, Ncaph2, Lmf2, Cdca4, Czib, Rps6ka5, Sh3bp4, Nrm,
Wipi1, Cyp51, Fkbp3, Cuta, Nup107, Anapc4, Nopchap1, Itsn1, Cryzl1, Birc6, Nr1d1, Myo9b, Haus8, Ccni, Atp6v0c, Lrrc63, Wdr20, Large1, Gale, Usp53, Med16, Pias4, Sptbn4, Fam241a, Ptbp1,
Tspan17, Sqle, Eif4enif1, Cbfa2t2, Eloa, Rassf4, Cyld, Rab5b, Zmym6, Arhgap12, Rtraf, Urb1, Zhx1, Prrc1, Ubtd1, Nek1, Mms19, Txndc11, Scyl1, Lrrc42, Ift25, Upf2, Nr1d2, Srr, Smg6,
Kdm3a, Brf1, Fam219a, Dnai1, Ulk1, Setd3, Ccnk, Cars2, Tmub2, Sec16a, Slc41a1, Stip1, Metap1, Zng1a, Por, Mcur1, Acadm, Plscr3, Dhdds, Dnpep, Fkbp2, Afg3l2, Tmem53, Armh1, Nt5dc3,
Mrpl49, Fau, Sugt1, LOC100360244, Cdv3, Cdkn2b, Epha7, Sypl1, Ap1s2, Trappc9, Osbpl9, Paqr3, Setmar, Lmbr1, Cpm, Srebf2, Arf1, Rps16, Nolc1, Lrrfip1, Fbxo31, Marchf3, Camta1, Cd164, Rab8b,
Zfp143, Baiap2, Nudt14, Pdia6, Cd99l2, Fam111a, Qdpr, Nectin2, Med20, Ctr9, Bysl, Kctd5, Rbbp4, Wwc2, Fzd7, Esrra, Cyb5r3, Mob3a, Clybl, Dok4, Dnai7, Inpp5f, Cdca7, Ist1, Ptdss1,
Mterf3, Eif1ad, Ccne1, Banf1, Bnip3, Gls2, Zfpm1, Cenpn, Fam76a, Esyt2, Sesn1, Cep57l1, Npm1, Lig4, Mecr, Rnf34, Arf2, Lsr, Coro1b, Bsdc1, Rell1, Rnf138, Hpcal1, Eif4b, Spryd7,
Higd1a, Prkrip1, Ap2a1, Slc8b1, Cnep1r1, Pdss2, Maco1, Zfp865, Snd1, Egr1, Asb1, Nadk, Sbf1, Nme2, Snrpd2, Qpctl, Slc5a6, Atraid, Abhd17a, Map3k14, Fbxl21, Cers5, Pou3f1, Dhx35, Sugct,
Mplkip, Gtf2h5, Dnajc13, Erc1, Zfp414, Kdm1b, Tspan14, Pabpc1, Naa40, Vdac2, Recql4, Rbx1, Lrrc14, Ociad1, Slc25a1, Agfg2, Srd5a1, Nsun2, Zpbp2, Polr3g, Mblac2, Rab3d, Casp9, Trim28, Pmm1,
Trappc4, Rps25, Mxd1, Mtmr12, Tmem123, Dazap2, Aasdhppt, Rhobtb2, H2az2, Srpk1, Grk6, Ascc3, Sesn3, Meiob, Atf2, Aco1, Dlc1, Cbx8, Canx, Tmem41b, Myh9, Nrbp1, Hps5, Gtf2h1, Ska2,
Prr11, Fbxo33, Usp3, Qsox1, Dnajb1, Pex10, Vps26a, Tfcp2l1, Sft2d2, Mthfd1, Uso1, Tatdn2, Dstn, Pak1ip1, Cd82, Cenpq, Acads, Ctps1, Hs6st1, Gins1, Slbp, Ripk1, Nup58, Xpnpep1, Arrdc2,
Smad2, Polr2d, Zfp330, Arln, Ddhd1, Pitpnb, Sfr1, Brox, Aida, Zfp667, Gpx4, Zmiz2, Naa35, Rab4b, Inpp5a, Ankrd10, Tbcd, Rfk, Pgbd5, Ephx2, Abtb1, Rap2a, Kdm4b, Azin1, Cap1,
Pard6g, Lmbr1l, Rassf3, Me2, Arih1, Prc1, Upf3a, Cdkn2aip, Abhd18, Faf1, Gcdh, Cnot11, Exosc9, Ift52, Crebl2, Eps15l1, Alcam, Gatad2a, Xpnpep3, St13, Mien1, Cpt2, Zfand2b, Rnf7, Notch1,
Ugdh, Lrpprc, Hsd17b7, Acy1, Slain2, Ntaq1, Lnpep, Map2k7, Fbh1, Ankrd16, Hapstr1, Jag1, Mob1a, Sqstm1, Gemin5, Atg12, Ap3s1, C9orf72, Mlf2, Poldip3, Cmc1, Hdac4, Tmem205, Ccdc159, Mcfd2,
Stk40, Strada, Uba3, Stk11, Raly, Scarb1, Zfp846, Meig1, Suv39h2, Dgcr2, Fbxo5, C19h1orf198, Afg2a, Nudt6, Znrf2, Zdhhc12, Kmt5b, Agps, Utp23, Oard1, Nfya, Coq7, Ergic3, Csnk1g2, Uchl5,
Ro60, Skic8, Fance, Amotl2, Mtch2, Rnf2, Ep400, Sowahc, Septin10, Rspry1, Psme3ip1, Clcn2, Apoo, Slc22a5, Klf10, Iqgap1, Idh1, Serpini1, Pdcd10, Zfp703, Mknk1, Ldlrap1, Aldh7a1, Gna12, Tle1,
Sec61a2, Mbd2, Osbpl8, Lonp2, Polr3f, Mtmr10, Vmac, Ndufa11, Ptcd3, Polr1a, Drap1, Bles03, Smarcd2, Tmem220, Mios, Ccdc107, Srpra, Gorab, Rnf126, Esyt1, Virma, Casc3, Cdk10, Zfpl1, Cdca5,
Hsdl2, Smyd4, Rps12, Gnb2, Osbp, Ppfibp2, Arhgef3, Usp12, Slc19a1, Tom1l2, Drc3, Tmed7, Eif1a, Inafm1, Ndufv3, Tbc1d10c, Rrm2b, Ppp1ca, Zbtb7a, Alg6, Zfyve21, Ripk2, Gpr157, Tmem39b, Tmem250,
Rab11fip1, Trib1, Tomm34, Jund, Cadm1, Bsg, Sfxn2, Abcf1, Rab40b, Actl6a, Slc25a32, Dcaf13, Tfam, Raver1, Slc35e3, Ube2d3, Smc4, Ift80, Dusp3, Dnajc10, Dgat1, Ap1s1, Cep43, Serf2, Samtor,
Sec23a, Pias3, Morc3, Nfkb2, Ddx10, Siva1, Cs, Natd1, Ralb, Dhx33, Larp7, Smc2, Serinc5, Coa7, Smpd3, Slc12a7, Qki, Nuak1, Fezf1, Gpi, Plekhh3, Sin3a, Papss1, Lmnb1, Ifrd1,
Acer2, Wdr77, Pxdc1, Atp5pb, Cacybp, Akirin1, Mllt1, Zfp507, Tap1, Rbm4b, Psmb9, Chmp7, Cln8, Ints6, Strn, Pofut2, Nipa2, Uspl1, Msh3, Dhfr, Usp38, Slc39a6, Elp2, Abhd12, Tigd5,
Orai1, Stt3b, Use1, Ppil4, Rhpn2, Mpc2, Dcaf6, Hnrnpdl, Enoph1, Actr5, Klf11, Ccm2, Zbtb35, Rpl23, Cenpm, Ferry3, Rad51ap1, Ing5, Trpm7, Zfp574, Mpv17l2, Lysmd3, Klhl21, Actb, Sp1,
Cox7a2l, Hyou1, Inpp4a, Chrac1, Kmt5c, Rpain, Nup88, Mmaa, Narf, Calm1, Birc5, Marf1, Rps6ka3, Lipt1, Grb2, Trip13, Brd9, Etnk2, Bnip3l, Proser1, Sirt3, Psmd13, Pias1, Adpgk, Gtpbp1,
Slc4a7, Eepd1, Ccdc92, Wwox, Zfand2a, Fam221b, Phka2, Cyth1, Usp22, Sf3a2, Plekhj1, Atosb, Ccng2, Usp34, Slc35b1, Cdc34, Itgb1bp1, Cpsf3, Xpr1, Pepd, Zswim4, Oser1, Rab6a, Ppp1cb, E2f1,
Ppm1l, Dusp7, Sh3glb1, Trmt2a, Ranbp1, Fez2, Odf2l, Psma2, Mrpl32, Aktip, Gbe1, Ergic2, Thap4, Wtap, Septin2, Hdlbp, Dusp5, Aldh9a1, Htatsf1, Nop9, Dhrs1, Ppm1g, Guk1, Pum3, Eif2ak4,
Kdm4c, Lamc1, Vps37c, Phrf1, Swi5, Golga2, Trim27, Pyurf, Map3k6, Rb1, Itm2b, Stim1, Mrpl14, Nudt2, Gskip, Phospho1, Wipi2, Epb41l5, Poc5, Mafk, Cnpy3, Map2k1, Zcchc2, Dorip1, Fbxl4,
Cltc, Phf5a, Aco2, Ndufv1, Marchf2, Pink1, Mthfs, Tardbp, Naa30, Tmem256, Nlgn2, Pip4p1, Ccdc61, Ehbp1, Skic2, Nelfe, Irx5, Pdik1l, Llgl2, Uba6, Aldh16a1, Reep6, Pcsk4, Prxl2b, C13h1orf53,
Prkci, Bloc1s1, Apip, Hnrnpd, C1h11orf24, Smad3, Sde2, Orc4, Usp1, Mtfr1l, Commd10, Sinhcaf, Nuf2, Sptlc2, Nxf1, Slc25a39, Pwwp2a, Impa2, Uqcrq, Ntmt1, Med6, Cib2, Stard4, Micu1, Calm2,
Stx12, Rwdd1, Wdr43, Vps26c, Zfp438, Slc1a4, Slc2a13, Arf6, Csgalnact2, Kpna3, Mad2l2, Zfp384, Ccdc40, Pdhb, Tbc1d10a, Phb2, Emg1, Cirbp, Rab40c, Insig1, Leng8, Eif3c, Pi4k2a, Otud6b, Fnip2,
Orc5, Cdk5rap3, Habp4, Odf2, Pelp1, Pak2, Tctn1, Eef2kmt, Fbxo44, Fbxo2, Rnaseh2a, Prelid3b, Prdx2, Adss2, Plbd2, Rp9, Eprs1, Tmed1, Pcnx4, Yy1, Kif16b, Amacr, Tfb1m, Ubap2l, Ltap1,
Hnrnpa3, Ccnf, Tef, Creld2, Alg12, Nmnat3, Mcm7, Ap4m1, Pfkl, Pex11b, Ogfrl1, Tvp23b, Bag3, Cuedc2, Rbm42, Ube2q1, Atp6v1c1, H2az1, Dvl2, Fars2, Pkn2, Atox1, Sacm1l, Lpcat3, Ttbk2,
Stx17, Cct2, Gtf3c2, Tbc1d8, Ints13, Fgfr1op2, Supt20h, Prmt1, Med31, Mnt, Fnip1, Tmem134, Heatr5b, Gpatch11, Zc3h12a, Rpl22, Ero1a, Creld1, Amz2, Sertad3, Pkmyt1, Adh5, Mbd3, Ubfd1, Ears2,
Prdx3, Usp8, Rpusd1, Cic, Chtf18, Suco, Hacl1, Strn3, Ap4s1, Vps29, Rad9b, Ogdh, Hspbp1, Gxylt1, Eif2ak3, Acss2, Denr, Tp53i13, Lars2, Mrps5, Unc5b, Cmtm6, Ccna2, Btg1, Slc25a28
